Organism: Rattus norvegicus
Source: Gene Ontology annotations
Aspect: molecular function
Evidence codes: IBA biological aspect of ancestor; IC inferred by curator; IDA direct assay; IEA electronic annotation; IGI genetic interaction; IMP mutant phenotype; ISO sequence orthology; ISS sequence or structural similarity

Genes annotated directly (52):
- Klf4 (KLF transcription factor 4): enables, IDA PMID:17659301; IEA; ISO
- Zfp384 (zinc finger protein 384): enables, IDA (has input NCBI_Gene:4312) PMID:10669742
- Cebpb (CCAAT/enhancer binding protein beta): enables, IDA PMID:8572170; IEA; ISO
- Tsc22d1 (TSC22 domain family, member 1): enables, IDA (has input NCBI_Gene:4880) PMID:9022669
- Nfyc (nuclear transcription factor Y subunit gamma): contributes to, IEA; ISO | enables, IEA; ISO
- Isl1 (ISL LIM homeobox 1): enables, IDA PMID:19619559; IEA; ISO
- Egr1 (early growth response 1): enables, IDA PMID:12021067; ISO
- Tfdp1 (transcription factor Dp-1): contributes to, ISO
- Hnf4a (hepatocyte nuclear factor 4, alpha): enables, IDA PMID:19651776; IDA PMID:20735474; ISO
- Jun (Jun proto-oncogene, AP-1 transcription factor subunit): enables, IMP PMID:17428807; IEA; ISO
- Carf (calcium responsive transcription factor): enables, IDA PMID:11832226; ISO
- Fev (FEV transcription factor, ETS family member): enables, IDA PMID:9468386
- Tfap2a (transcription factor AP-2 alpha): enables, ISS; IBA; ISO
- Cebpa (CCAAT/enhancer binding protein alpha): enables, IDA PMID:8572170; ISS (has input UniProtKB:Q60994); IEA
- Tcf3 (transcription factor 3): contributes to, ISO | enables, ISS; ISO
- Tef (TEF transcription factor, PAR bZIP family member): enables, IDA PMID:1916262; IEA
- Hivep2 (HIVEP zinc finger 2): enables, IDA (has input NCBI_Gene:6752) PMID:10207097
- Nfyb (nuclear transcription factor Y subunit beta): contributes to, ISO | enables, IEA; ISO
- Nr1h4 (nuclear receptor subfamily 1, group H, member 4): enables, IDA PMID:11533040; IEA; ISO
- Dbp (D-box binding PAR bZIP transcription factor): enables, IDA PMID:2331750; IEA; ISO
- Atf3 (activating transcription factor 3): enables, IDA (has input Epha1; occurs in endothelial cell) PMID:18308734; IEA; ISO
- Zfp292 (zinc finger protein 292): enables, IDA PMID:8370519
- Hnf1a (HNF1 homeobox A): enables, IDA PMID:20735474
- Gmeb2 (glucocorticoid modulatory element binding protein 2): enables, IDA PMID:10894151; IBA
- Pitx2 (paired-like homeodomain 2): enables, IDA PMID:11032870
- Tfec (transcription factor EC): enables, IDA PMID:8336698
- Nr1h2 (nuclear receptor subfamily 1, group H, member 2): enables, IDA PMID:10187832; IMP PMID:10187832; IEA; ISO
- Cebpd (CCAAT/enhancer binding protein delta): enables, IDA PMID:8572170; IEA; ISO
- Usf2 (upstream transcription factor 2, c-fos interacting): enables, ISS (part of glucose mediated signaling pathway; has input Fasn); ISO
- Foxa2 (forkhead box A2): enables, IDA PMID:10024498; IDA PMID:12642491; ISO
- Neurog3 (neurogenin 3): enables, IDA PMID:9130143; IEA; ISO
- Nkx2-1 (NK2 homeobox 1): enables, IC; IMP (has input NCBI_Gene:20390) PMID:15173172
- Creb3l2 (cAMP responsive element binding protein 3-like 2): enables, IDA PMID:23842743; ISO
- Sox9 (SRY-box transcription factor 9): enables, IDA PMID:11875113; IEA; ISO
- Jund (JunD proto-oncogene, AP-1 transcription factor subunit): enables, IDA PMID:10523647; IEA; ISO
- Pax8 (paired box 8): enables, IDA PMID:12237116; IDA PMID:1508216
- Nr4a2 (nuclear receptor subfamily 4, group A, member 2): enables, IDA PMID:8737662; IEA; ISO
- Sox11 (SRY-box transcription factor 11): enables, IDA PMID:12637543; IBA; IEA; ISO
- Myt1l (myelin transcription factor 1-like): enables, IDA PMID:8631881; IMP PMID:8631881
- Pou1f1 (POU class 1 homeobox 1): enables, IMP PMID:19887646; IEA; ISO
- Pou3f2 (POU class 3 homeobox 2): enables, IDA PMID:12637543; ISO
- Srebf1 (sterol regulatory element binding transcription factor 1): enables, IDA PMID:16407292; IEA; ISO
- Pdx1 (pancreatic and duodenal homeobox 1): enables, IDA PMID:21108535
- Nr4a3 (nuclear receptor subfamily 4, group A, member 3): enables, IDA PMID:10523643; IEA; ISO
- Tfdp2 (transcription factor Dp-2): contributes to, ISO
- Ifrd1 (interferon-related developmental regulator 1): enables, IGI with UniProtKB:Q8CFN5 PMID:15743821
- E2f2 (E2F transcription factor 2): contributes to, IEA; ISO | enables, ISO
- Foxa1 (forkhead box A1): enables, IDA PMID:10024498; IDA PMID:20735474
- Nr4a1 (nuclear receptor subfamily 4, group A, member 1): enables, IDA PMID:10523643; IEA; ISO
- Esr2 (estrogen receptor 2): enables, IDA PMID:12047722
- Fosl1 (FOS like 1, AP-1 transcription factor subunit): enables, IDA PMID:12371906
- Onecut1 (one cut homeobox 1): enables, IDA PMID:20735474

Genes annotated directly: enables, ISO (198):
Ar, Atf2, Atf6, Bach1, Barhl1, Bcl11b, Bhlha15, Bmal1, Bsx, Cdc5l, Cdkn2a, Cdx1, Cebpg, Clock, Creb3l3, Creb5, Crx, Csrnp3, Dlx2, Dlx5, Dux4, E2f5, Ebf1, Ebf2, Ebf3,
Egr2, Egr3, Egr4, Elf5, Elk4, Epas1, Esr1, Esrra, Esrrg, Ets1, Etv1, Etv4, Etv5, Fezf2, Fosl2, Foxc1, Foxc2, Foxd1, Foxf2, Foxj3, Foxk2, Foxl2, Foxp3, Foxr1, Gata3,
Gli2, Gli3, Glis1, Glis2, Glis3, Grhl2, Gtf2i, Hhex, Hif1a, Hinfp, Hnf4g, Hoxa1, Hoxa5, Hoxa7, Hoxa9, Hoxc4, Hoxd3, Hsf1, Hsf2, Irf1, Irf2, Irx6, Junb, Klf1, Klf10,
Klf13, Klf15, Klf6, Klf9, Lef1, Lhx2, Lhx3, Litaf, Maf, Maff, Mafg, Mecom, Mef2a, Mef2d, Meis3, Meox2, Mesp2, Mga, Mitf, Mkx, Mlxipl, Msgn1, Msx1, Mybl2, Myc,
Mycn, Myod1, Myog, Myt1, Mzf1, Nanog, Ncoa3, Neurod1, Neurod2, Neurod6, Nfatc1, Nfatc3, Nfia, Nfib, Nfic, Nfix, Nkx2-2, Nkx2-5, Nobox, Nr1h3, Nr2c2, Nr3c1, Nr5a2, Nr6a1, Nrf1,
Obox2l2, Osr2, Otx1, Otx2, Pax5, Pax6, Pbx2, Pgr, Phox2a, Phox2b, Plagl1, Pou2f2, Pou5f1, Pparg, Prdm16, Prdm2, Prdm4, Prop1, Prrx2, Rfx2, Rfx4, Rfx5, Rorb, Rps3, Runx1,
Runx2, Rxrb, Sall2, Scx, Six2, Six3, Six4, Smad1, Smad2, Sohlh2, Sox1, Sox21, Sp100, Sp7, Spib, Srebf2, Stat1, Stat4, Stat5a, Stat6, Tbx1, Tbx5, Tcf4, Tfap2b, Tfeb,
Thap11, Tox4, Tp53, Tp73, Twist1, Ubp1, Ventx, Xbp1, Yy1, Yy2, Zbed4, Zbtb35, Zeb2, Zfp143, Zfp24, Zfp42, Zfp523, Zfp719, Zfx, Zic1, Zic2, Zic3, Zscan21

Genes annotated directly: enables, IBA; IEA; ISO (15):
Alx4 Atf4 Foxh1 Gmeb1 Grhl1 Meis2 Mtf1 Nkrf Rreb1 Sox17 Sox18 Tfap2c Tfap2e Usf3 Znf750

Genes annotated directly: contributes to, IEA; ISO (4):
Tcf15 Rfxank Atf6b Rfxap

Genes annotated directly: enables, IEA (7):
Fn3krp Gcm2 Lmx1b Rps3l1 Tead1 Tfe3 Tlx1

Genes annotated directly: enables, IEA; ISO (164):
Arnt2, Arx, Ascl2, Ascl5, Atf1, Atmin, Atoh1, Barhl2, Barx2, Batf, Casz1, Cdx4, Cebpe, Creb1, Creb3, Creb3l4, Crebrf, Csrnp1, Csrnp2, Ctcfl1, Dlx3, Dmrt1, Dmrt2, Dmtf1, E2f1,
E2f4, E4f1, Ebf4, Ehf, Elf1, Elf3, Elf4, Elk1, Elk3, Erg, Etv2, Etv6, Figla, Fli1, Fos, Fosb, Foxd2, Foxf1, Foxi1, Foxj2, Foxn1, Foxo3, Foxo4, Gabpa, Gata1,
Gata2, Gata4, Gbx2, Gcm1, Gli1, Gsx1, Hand1, Hand2, Heyl, Hoxa10, Hoxa13, Hoxb1, Hoxb2, Hoxb3, Hoxb7, Hoxc10, Hoxc11, Hoxc13, Hoxd10, Hoxd13, Hoxd4, Hoxd8, Ikzf3, Irf3, Irf4,
Irf5, Irf6, Irx3, Klf5, Klf7, Kmt2d, Lhx4, Lmx1a, Mafa, Mafb, Mef2b, Meis1, Meox1, Mesp1, Mixl1, Mlxip, Myb, Mybl1, Myf5, Myf6, Nfatc2, Nfe2l1, Nfe2l2, Nfkb2, Nhlh1,
Nhlh2, Nkx2-6, Nkx2-8, Nkx6-3, Npas4, Nr1i2, Nr1i3, Nr2e1, Nr2e3, Nrl, Onecut2, Onecut3, Ovol2, Pax1, Pax9, Pbx1, Pbx3, Pitx1, Pitx3, Plag1, Plagl2, Pou2f3, Pou4f3, Ppara, Prdm12,
Prox1, Prrx1, Ptf1a, Rax, Rbpj, Rbpjl, Rel, Rfx6, Satb2, Six1, Six5, Smad3, Smad4, Sohlh1, Sox12, Sox30, Sp1, Spi1, Spic, Srf, Stat3, Tbx19, Tbx20, Tbx21, Tbx3,
Tcf12, Tead4, Tfap4, Tfcp2, Tlx2, Tp63, Usf1, Vezf1, Zbtb17, Zbtb7b, Zfat, Zfp212, Zfp395, Zfp639

Genes annotated directly: enables, IBA (29):
- Rhoxf8 (Rhox homeobox family member 8)
- Zfp956 (zinc finger protein 956)
- Sox14 (SRY-box transcription factor 14)
- Zfp341 (zinc finger protein 341)
- Sox3 (SRY-box transcription factor 3)
- Rhoxf9 (Rhox homeobox family member 9)
- Rhoxf5 (Rhox homeobox family member 5)
- Sry3 (sex-determining region Y protein 3)
- Zbtb16 (zinc finger and BTB domain containing 16)
- Zfp534l1 (zinc finger protein 534 like 1)
- Repin1 (replication initiator 1)
- Zfp160 (zinc finger protein 160)
- Tfcp2l1 (transcription factor CP2-like 1)
- Rhoxf9l1 (Rhox homeobox family member 9 like 1)
- Gfi1b (growth factor independent 1B transcriptional repressor)
- Zfp933 (zinc finger protein 933)
- Sry4 (sex-determining region Y protein 4)
- Zfp580 (zinc finger protein 580)
- Sry2 (sex-determining region Y protein 2)
- Zfp628 (zinc finger protein 628)
- Zfp711 (zinc finger protein 711)
- Sox7 (SRY-box transcription factor 7)
- Pbx4 (PBX homeobox 4)
- Znf768 (zinc finger protein 768)
- Zscan2 (zinc finger and SCAN domain containing 2)
- Zfp771 (zinc finger protein 771)
- Zfp53 (zinc finger protein 53)
- Zfp2 (zinc finger protein 2)
- LOC134484451 (sex-determining region Y protein-like)

Genes annotated directly: enables, IBA; ISO (5):
Sox4, Alx1, Ddit3, Atf5, Grhl3

Genes annotated directly: enables, ISS; IEA; ISO (5):
Nfat5 Tcf21 Pou4f2 Foxo1 Hlf

Genes annotated directly: enables, ISS; ISO (8):
Creb3l1, Esrrb, Foxj1, Mef2c, Plscr1, Pou4f1, Stat5b, Wt1

Genes annotated directly: contributes to, ISO | enables, ISO (4):
- E2f3 (E2F transcription factor 3)
- Nfkb1 (nuclear factor kappa B subunit 1)
- Nfya (nuclear transcription factor Y subunit alpha)
- Rela (RELA proto-oncogene, NF-kB subunit)

GO term: DNA-binding transcription activator activity, RNA polymerase II-specific
A DNA-binding transcription factor activity that activates or increases transcription of specific gene sets transcribed by RNA polymerase II.
Identifier: GO:0001228
Synonyms: RNA polymerase II transcription regulatory region sequence-specific DNA binding transcription factor activity involved in positive regulation of transcription; transcriptional activator activity, RNA polymerase II transcription regulatory region sequence-specific DNA binding
Parent terms: is a DNA-binding transcription factor activity, RNA polymerase II-specific; is a DNA-binding transcription activator activity
